Gene set: fatty-acyl-CoA biosynthetic process
Species: Homo sapiens
Database: Harmonizome dataset GO Biological Process Annotations 2023
Description: The chemical reactions and pathways resulting in the formation of a fatty-acyl-CoA, any derivative of coenzyme A in which the sulfhydryl group is in thiolester linkage with a fatty-acyl group. (Gene Ontology, GO_0046949)
Link: http://amigo.geneontology.org/amigo/term/GO_0046949
Set type: biological process
Association: gene-biological process associations from curated gene annotations
Measurement: association by literature curation

Genes (26):
- ELOVL7 (ELOVL fatty acid elongase 7)
- ELOVL6 (ELOVL fatty acid elongase 6)
- ACAT1 (acetyl-CoA acetyltransferase 1)
- ELOVL2 (ELOVL fatty acid elongase 2)
- ELOVL3 (ELOVL fatty acid elongase 3)
- ACSL6 (acyl-CoA synthetase long chain family member 6)
- HSD17B12 (hydroxysteroid 17-beta dehydrogenase 12)
- HTD2 (hydroxyacyl-thioester dehydratase type 2)
- ACSBG1 (acyl-CoA synthetase bubblegum family member 1)
- GCDH (glutaryl-CoA dehydrogenase)
- PPT2 (palmitoyl-protein thioesterase 2)
- ELOVL5 (ELOVL fatty acid elongase 5)
- ACSL1 (acyl-CoA synthetase long chain family member 1)
- TECR (trans-2,3-enoyl-CoA reductase)
- SLC27A2 (solute carrier family 27 member 2)
- ELOVL1 (ELOVL fatty acid elongase 1)
- ACACA (acetyl-CoA carboxylase alpha)
- SLC25A1 (solute carrier family 25 member 1)
- ACSL3 (acyl-CoA synthetase long chain family member 3)
- PPT1 (palmitoyl-protein thioesterase 1)
- ACSBG2 (acyl-CoA synthetase bubblegum family member 2)
- HACD2 (3-hydroxyacyl-CoA dehydratase 2)
- ACSF3 (acyl-CoA synthetase family member 3)
- ACSL5 (acyl-CoA synthetase long chain family member 5)
- ACSL4 (acyl-CoA synthetase long chain family member 4)
- HACD1 (3-hydroxyacyl-CoA dehydratase 1)
